GO0042752 regulation of circadian rhythm
Homo sapiens, miEAA, miRWalk GO mature

microRNAs (26):
hsa-miR-532-3p, hsa-miR-98-5p, hsa-miR-340-5p, hsa-miR-192-5p, hsa-let-7b-5p, hsa-miR-103a-3p, hsa-miR-590-3p, hsa-miR-93-5p, hsa-miR-200b-3p, hsa-miR-182-5p, hsa-miR-148b-3p, hsa-miR-183-5p, hsa-miR-613, hsa-miR-30a-5p, hsa-miR-30e-5p, hsa-miR-130b-3p, hsa-miR-33a-5p, hsa-miR-34b-5p, hsa-miR-128-3p, hsa-miR-203a-3p, hsa-miR-652-3p, hsa-miR-19b-3p, hsa-miR-29b-3p, hsa-miR-186-5p, hsa-miR-324-5p,
hsa-miR-122-5p
